Organism: Homo sapiens
Source: Harmonizome dataset HMDB Metabolites of Enzymes
Set type: metabolite
Association: protein-metabolite associations by manual literature curation
Measurement: association by literature curation

Genes (39):
- B3GALT5 (beta-1,3-galactosyltransferase 5)
- B3GNT5 (UDP-GlcNAc:betaGal beta-1,3-N-acetylglucosaminyltransferase 5)
- CD1A (CD1a molecule)
- CD1B (CD1b molecule)
- CD1C (CD1c molecule)
- CD1D (CD1d molecule)
- CD1E (CD1e molecule)
- CPTP (ceramide-1-phosphate transfer protein)
- GBA2 (glucosylceramidase beta 2)
- GBGT1 (globoside alpha-1,3-N-acetylgalactosaminyltransferase 1 (FORS blood group))
- GLTP (glycolipid transfer protein)
- GLTPD2 (glycolipid transfer protein domain containing 2)
- GM2A (ganglioside GM2 activator)
- GPAA1 (glycosylphosphatidylinositol anchor attachment 1)
- LBP (lipopolysaccharide binding protein)
- NPC2 (NPC intracellular cholesterol transporter 2)
- PIGA (phosphatidylinositol glycan anchor biosynthesis class A)
- PIGB (phosphatidylinositol glycan anchor biosynthesis class B)
- PIGC (phosphatidylinositol glycan anchor biosynthesis class C)
- PIGF (phosphatidylinositol glycan anchor biosynthesis class F)
- PIGG (phosphatidylinositol glycan anchor biosynthesis class G (EMM blood group))
- PIGH (phosphatidylinositol glycan anchor biosynthesis class H)
- PIGK (phosphatidylinositol glycan anchor biosynthesis class K)
- PIGL (phosphatidylinositol glycan anchor biosynthesis class L)
- PIGM (phosphatidylinositol glycan anchor biosynthesis class M)
- PIGN (phosphatidylinositol glycan anchor biosynthesis class N)
- PIGO (phosphatidylinositol glycan anchor biosynthesis class O)
- PIGP (phosphatidylinositol glycan anchor biosynthesis class P)
- PIGQ (phosphatidylinositol glycan anchor biosynthesis class Q)
- PIGS (phosphatidylinositol glycan anchor biosynthesis class S)
- PIGT (phosphatidylinositol glycan anchor biosynthesis class T)
- PIGU (phosphatidylinositol glycan anchor biosynthesis class U)
- PIGV (phosphatidylinositol glycan anchor biosynthesis class V)
- PIGW (phosphatidylinositol glycan anchor biosynthesis class W)
- PIGX (phosphatidylinositol glycan anchor biosynthesis class X)
- PIGY (phosphatidylinositol glycan anchor biosynthesis class Y)
- PIGZ (phosphatidylinositol glycan anchor biosynthesis class Z (Gwada blood group))
- PLEKHA8 (pleckstrin homology domain containing A8)
- PLEKHA8P1 (pleckstrin homology domain containing A8 pseudogene 1)

Gene list: Ganglioside GT1c (d18:1/14:0)
Link: http://www.hmdb.ca/metabolites/HMDB12008
